Organism: Homo sapiens
Source: miEAA, NPInter mature

microRNAs (3):
- hsa-miR-635
- hsa-miR-409-3p
- hsa-miR-3137

microRNA set: KCNH1
